# kynureninase activity

Organism: Candidozyma auris
Source: Gene Ontology annotations
Aspect: molecular function
Evidence codes: IEA electronic annotation

Catalysis of the reaction: L-kynurenine + H2O = anthranilate + L-alanine + H+. Also acts on 3'-hydroxykynurenine and some other (3-arylcarbonyl)- alanines.

Genes annotated directly (1):
- CJI97_000274: enables, IEA

Identifier: GO:0030429
Parent terms: is a hydrolase activity, acting on carbon-carbon bonds, in ketonic substances
